# daf-16 (Forkhead box protein O) (part 1 of 2)

Organism: Caenorhabditis elegans
Source: TFLink, small- and large-scale evidence

Targets (3985):
efa-6, spp-18, idhb-1, pms-2, bcmo-2, taf-4, smp-1, nhr-238, chaf-2, nurf-1, snap-1, nst-1, nhx-3, hyl-1, rack-1, fars-3, pals-20, ima-1, hgap-2, spr-3, thk-1, srz-62, pqn-20, icap-1, klp-11,
gap-2, mrpl-17, ztf-27, frg-1, seip-1, cids-2, clsp-1, pes-4, chin-1, mvk-1, pdi-3, wht-7, duxl-1, rpt-3, jun-1, gcl-1, tra-1, rnr-2, dhhc-9, inpp-5K, his-48, kat-1, swt-4, rpl-28, ets-6,
hbl-1, snr-6, fbxa-153, clp-4, spe-17, unc-84, pfd-4, wht-3, nhr-60, dyci-1, praf-3, fkb-5, hinf-1, sup-26, cgr-1, pen-2, dvc-1, rbx-1, nhr-182, rps-2, npp-7, nuaf-1, tom-1, inx-7, pcf-11,
lbp-6, eif-1.A, col-72, ddx-17, chup-1, nhr-35, elt-2, nhr-201, chd-7, ncr-1, gei-1, icl-1, cox-5B, npp-12, gtf-2E2, clec-150, vdac-1, mes-6, cpna-2, dlc-1, pezo-1, mlt-7, nhr-170, tag-340, glrx-10,
folt-3, tos-1, algn-5, taf-8, mob-2, daf-10, ccm-2, pals-14, pes-9, fbxa-137, aman-1, ufd-3, nhr-32, acs-12, cept-1, pole-1, bec-1, tomm-7, sas-7, ced-5, cest-4, C15C8.7, ddx-19, eif-3.C, klp-12,
ari-1.2, pro-1, srh-35, fbxa-35, F57C12.5e, lsm-1, ttr-36, jmjd-3.1, moc-1, sur-2, eif-2Bbeta, eif-3.G, gon-2, nasp-2, pqn-65, mif-4, rmd-2, fbxa-27, hpo-29, nfya-1, rpl-30, nhr-40, fbxc-58, snr-4, usp-3,
samt-1, rpn-11, ubr-4, drap-1, smr-1, mut-16, tyms-1, rog-1, sec-5, acs-7, math-20, mig-1, add-2, lsm-7, sec-15, metl-1, clec-67, rsr-2, grld-1, sna-2, tsp-9, hal-3, wrt-3, bath-38, akt-2,
gpcp-1, ivns-1, hsp-16.41, wdr-48, cdc-48.1, lin-54, prp-8, taf-6.2, ztf-2, mcm-2, hsp-16.2, alh-10, twk-43, ric-19, hum-8, calf-1, rps-17, nhr-146, sem-5, stn-1, spp-11, scl-20, sax-1, nhr-47, ced-12,
cgt-3, gly-13, lev-1, crn-4, pmp-5, cyn-10, tbb-6, pals-15, del-5, fbxa-82, cox-15, srt-22, tag-322, tag-273, kcc-1, slc-25A37, cyp-29A4, pod-2, tmem-107, nhr-54, rfip-1, teg-1, gspd-1, nhr-41, men-1,
erd-2.1, arf-1, deb-1, crp-1, maph-1.1, srt-17, ugt-19, smf-1, orc-3, fbxa-67, cysl-2, tatn-1, taf-5, smc-6, ash-2, glb-5, ints-5, clc-1, srz-56, pnn-1, mms-19, lpd-7, cyp-44A1, lys-7, gmps-1,
nog-1, orc-1, nstp-8, lmtr-3, cyn-1, mrpl-39, zip-5, pptr-1, sop-2, swp-1, ncbp-1, lap-2, snr-3, gpc-2, clec-258, nhr-152, cyp-25A2, ept-1, snt-4, cnx-1, tufm-1, pptr-2, smg-2, spl-1, hrpu-1,
nhr-133, ggtb-1, nnt-1, haf-7, gsa-1, rad-50, nep-26, vamp-8, cua-1, pas-7, fbxa-88, skpt-1, pgp-13, syd-2, hil-4, mdf-2, bath-47, hsb-1, mnat-1, nspb-4, uev-1, acaa-2, larp-1, rbm-12, smgl-1,
sep-1, fem-2, nlp-32, fkh-7, ubxn-1, snrp-40.1, ttll-9, rpl-7A, gta-1, nlp-34, ugt-5, dhs-20, nhr-99, inx-15, nmt-1, prk-1, srx-5, spe-39, usp-46, col-157, pan-1, trpp-10, sup-9, shc-2, ugt-11,
pld-1, tpa-1, arrd-22, let-23, lex-1, lrp-1, sms-2, dnj-25, fkh-9, vps-20, dhs-7, srh-17, gld-4, twk-33, ins-33, cutl-23, prp-31, tap-1, anat-1, mec-12, clec-76, nhr-42, ttr-23, nhr-69, rmh-2,
rab-18, sym-2, pals-26, frm-4, gld-3, cpd-1, odc-1, hsp-1, thn-1, tcab-1, calu-1, scyl-1, fkb-2, fbxa-85, mig-22, itr-1, cln-3.1, mff-2, hmgs-1, math-33, sms-5, ztf-17, far-2, rad-51, sma-5,
cyp-35C1, dkf-2, mct-4, lpr-3, dhs-3, memb-1, aco-2, zyx-1, mppb-1, tmed-10, magi-1, tmed-3, fbxa-189, nhr-203, unc-33, dur135, faah-2, clec-62, hsp-70, rbf-1, clic-1, fbxa-99, hpo-18, stip-1, let-767,
prp-6, mdt-26, unc-116, alh-6, allo-1, pud-3, egl-44, srr-6, fbxa-26, nlp-31, ugt-38, ent-2, nhr-125, hlh-13, dur-1, dli-1, rpt-4, sams-1, ugt-40, dgat-2, top-2, cnc-4, ril-2, hmr-1, sld-2,
glr-6, gsto-1, ddx-15, nas-14, brc-1, ctg-2, nhr-205, zwl-1, pmt-1, spsb-2, gst-29, nhr-114, sgt-1, mrpl-47, xnp-1, clec-140, ttr-2, cuti-1, phm-2, dhcr-7, atg-2, kin-16, cutl-15, eps-8, unc-60,
coq-1, tat-4, fipp-1, rpl-41.2, imb-1, tag-52, dapk-1, pyr-1, rpl-5, sek-6, mrpl-18, nhr-190, bigr-1, let-716, nhr-183, elo-9, irld-6, idhg-1, let-504, ceh-18, adr-1, clec-104, ints-9, alh-5, ttr-32,
cpna-1, mam-2, rskd-1, cpf-1, mrpl-40, ile-2, rbm-5, jmjd-4, rei-2, ncs-4, cebp-2, vgln-1, cup-5, cest-35.1, grsp-2, cpz-2, ceh-37, dod-19, ugt-21, fbxa-164, arrd-8, lbp-3, apx-1, ccnk-1, fip-4,
gcy-11, vbh-1, kvs-3, ivd-1, got-1.2, amx-3, prx-3, immt-1, jhdm-1, uba-5, pqn-39, tkt-1, bris-1, fbxa-105, rbmx-2, lec-4, cdc-48.2, ruvb-1, cpr-3, fil-2, gst-43, dao-6, hmit-1.1, gba-1, acdh-3,
clec-115, irg-1, pqn-89, nhr-43, vha-15, pcca-1, daao-1, ckc-1, kbp-4, act-5, npa-1, elo-2, tam-1, lec-6, thoc-2, clec-78, pcn-1, mbf-1, srg-20, gop-1, clp-10, lin-36, dcap-1, dnj-9, tin-9.1,
nhr-255, dpyd-1, ugt-53, fipr-22, pak-2, mcm-4, unc-51, let-99, lin-25, denn-4, mdh-1, aqp-1, cic-1, maoc-1, pap-1, rsy-1, unc-82, dif-1, rom-4, ttr-24, mul-1, mrpl-36, pdi-6, trpa-2, catp-7,
rpl-12, imb-2, madf-9, pfkb-1.2, ztf-3, fbxa-19, kin-29, smgl-2, acp-7, mix-1, srbc-20, rsks-1, pqn-59, exoc-7, pals-19, trpl-5, cox-6C, ubh-4, cyp-13A2, psd-1, pdr-1, dus-2, pifk-1B, tag-297, ppm-2,
ztf-7, cnk-1, pah-1, fbxb-85, rheb-1, sucl-2, tag-266, ugt-50, tba-4, atg-16.1, malt-1, rnf-1, nhr-86, suds-3, acs-19, nhr-28, lit-1, scpl-1, jph-1, sqst-3, cri-1, trr-1, acy-3, sorf-1, hpl-1,
cox-14, comt-4, gfl-1, mnk, pqe-1, rpl-36A, poml-2, set-2, mtx-1, sod-2, miz-1, ifb-1, ccdc-47, cpt-2, npp-16, gsp-1, atp-2, eif-2beta, dld-1, txt-19, cmk-1, dhhc-7, inx-13, rme-4, eva-1,
nit-1, aat-1, snpc-1.1, chil-23, lmn-1, ppfr-2, adt-2, pdfr-1, npp-8, pnk-4, vrp-1, emb-8, lgg-3, cla-1, mff-1, pqn-24, grk-2, ulp-2, sgn-1, sea-2, set-18, shw-1, sor-3, far-3, mak-1,
lep-2, agxt-1, ttr-59, ekl-1, nol-6, spcs-2, ver-3, gst-13, akap-1, acl-6, lpd-3, paqr-1, npp-21, mab-3, smc-5, srm-3, gly-20, perm-3, gsp-2, let-92, tbc-6, mask-1, clec-60, srx-7, rfc-1,
ins-35, dnj-22, msp-38, ent-7, gst-42, atp-3, spd-5, W01C8.5, odr-4, ugt-7, sir-2.1, kynu-1, zfp-2, gasr-8, pars-2, mrps-17, mrps-12, mel-32, stl-1, rde-4, hsp-90, abcf-2, fbxa-64, xbp-1, lec-5,
clec-221, ipgm-1, klp-16, ttc-37, tlk-1, lin-17, sgca-1, bckd-1A, hum-2, ncx-2, rib-1, apm-3, pcyt-2.2, cyp-13A11, mrpl-45, rpn-9, ptr-15, rpb-3, tiar-1, swt-1, acdh-12, nhx-4, tasp-1, cdd-1, elp-1,
pat-3, syx-16, sgk-1, mrps-18C, ben-1, srd-35, zip-11, copg-1, let-630, wht-2, ttb-1, nrfl-1, fbxa-63, clec-42, pck-1, nipa-1, rps-15A, dbt-1, daf-2, lmd-1, dlg-1, cyp-13A5, moe-3, rsp-5, snpc-3.4,
fbxa-138, math-34, cyp-35A2, str-176, wht-5, dhs-22, acox-1.2, cyl-1, svh-5, dab-1, rpia-1, nhx-5, col-55, bath-26, rpl-18A, Y73E7A.6, hsp-12.1, ncs-2, ref-1, gen-1, gly-7, glb-32, daf-8, ift-43, nduf-2.2,
hil-7, fat-4, nra-2, nhr-158, cyd-1, rsu-1, pkc-3, mrpl-49, hmg-4, gst-20, plp-1, daf-9, nhr-226, cox-5A, abce-1, cof-2, par-3, puf-12, arp-1, unc-52, skih-2, anmt-2, vit-2, enu-3.2, abts-3,
kbrl-1, mab-10, mis-12, vhp-1, rsl-24D1, nsun-5, srp-7, skn-1, vps-33.2, dct-16, plpp-1.2, sas-5, cnt-1, dyf-3, hecd-1, cJTB-like, rps-4, dhs-13, ari-1.4, mbk-2, bag-1, hlb-1, istr-1, acer-1, pign-1,
snt-2, cdk-2, daf-19, cld-9, acl-8, trx-3, xbx-6, dnj-11, skr-19, acs-4, col-98, atx-2, scc-2, ccm-3, dhs-27, mdt-19, gpa-9, ppfr-4, unc-14, tsp-12, clec-48, rme-8, ral-1, hrg-6, mdt-18,
him-17, rrf-2, cima-1, ints-1, kcc-2, serp-1.2, nkb-1, rpl-9, col-181, ugt-34, ftt-2, toe-2, dnc-1, tnt-2, gad-3, unc-23, nstp-4, cest-5.2, ceh-2, erfa-3, agl-1, cest-3, nid-1, rps-8, angl-1,
dsh-1, chat-1, elo-1, nhr-142, nefr-1, sco-1, atad-3, cogc-4, uba-2, coh-1, oaz-1, fbxb-58, pat-12, ufm-1, cpsf-4, pigt-1, atgl-1, pig-1, gna-1, lec-1, arrd-11, rhi-1, cest-5.1, btbd-10, ttr-48,
ztf-13, srj-49, ptl-1, nhl-1, lin-22, nrf-6, eef-1G, dlat-1, rpl-17, ctl-3, pgph-2, ctns-1, paa-1, cogc-2, nhr-44, pas-3, dut-1, cnc-11, fbxa-176, nhr-64, cpna-5, lrk-1, zip-3, ran-4, cosa-1,
gut-2, wdr-23, comt-2, cyp-14A1, unc-70, ipla-2, bir-1, pigl-1, swt-3, mif-1, snf-1, aldo-2, hrpr-1, cisd-3.2, hot-6, scrm-3, lfi-1, rpb-11, amt-1, unc-50, ooc-3, fbxa-54, unc-98, glo-4, cyp-35A5,
clec-75, par-2, abf-6, gei-8, fbxa-3, nep-25, fbl-1, gras-1, gcy-35, daf-22, polq-1, atp-1, mdl-1, mig-23, eif-2Bdelta, mtr-4, hpk-1, oxy-5, isw-1, cal-4, smcr-8, ced-9, mrp-1, dim-1, magu-2,
rps-3, tag-123, slcf-1, pygl-1, zip-12, ric-7, let-721, rga-9, dhp-2, gmn-1, oac-6, ppk-3, ubc-18, rgs-1, nol-58, pas-5, dnj-20, rpc-1, cbp-2, set-3, chd-3, tsp-13, arx-4, srpa-72, ephx-1,
mrps-7, ugtp-1, rsr-1, nmgp-1, knl-1, prx-1, nbet-1, col-10, rpoa-2, nprt-1, lact-4, parn-1, pqn-16, ima-2, nep-17, cct-1, zmp-3, bre-2, mdt-22, fipr-17, lmp-1, enri-1, cest-2.2, tank-1, cdk-7,
msra-1, cul-1, fbxa-90, asm-2, sfxn-1.5, abu-13, nas-29, hsp-110, rps-19, ubc-7, slc-36.3, itsn-1, mrps-31, nrde-3, sptf-2, copb-2, lpr-5, akt-1, ech-2, mus-101, cdc-7, ags-3, ndx-6, nas-15, unc-89,
pabp-2, spas-1, rpl-23A.2, far-1, cyc-2.1, cyp-33A1, tbcd-1, hst-6, alg-1, atf-7, phy-2, ifb-2, fkb-3, kin-18, fubl-2, arv-1, rpn-2, dcn-1, btb-17, alx-1, mrpl-55, mmcm-1, dct-11, xbx-9, fbxa-79,
dnj-19, eif-3.H, lpin-1, gly-9, nhr-110, lev-8, clec-65, dct-7, vps-26, gck-4, ttr-49, ugt-4, dnj-24, soc-2, rabn-5, ges-1, pqn-53, pbo-4, acox-1.5, rcor-1, fil-1, srd-65, cct-5, tir-1, eel-1,
srd-44, mdt-8, hut-1, ero-1, sknr-1, spo-11, twk-45, tpp-2, clec-82, ttr-3, sars-2, rbm-26, bath-46, cest-9.1, rpn-1, zfp-1, nhl-2, cey-1, fbxa-150, mdt-1.2, rnh-1.0, asm-3, mrpl-11, vha-19, cpn-1,
lact-1, asp-8, spds-1, dpy-10, golg-2, gln-3, rbm-42, rpl-11.1, sru-40, eri-12, nhr-27, npp-19, mccc-1, syx-4, cnnm-2, cas-1, wts-1, fli-1, syp-4, acly-1, erm-1, rocf-1, fahd-1, set-21, madf-8,
nlt-1, cysl-3, col-175, pck-2, sup-46, eat-6, srbc-71, nhr-58, hst-2, stt-3, ech-4, ptp-4A2, epg-8, clec-63, clec-107, spp-4, arx-7, metl-6, his-2, pitr-1, xbx-3, dlc-3, aex-1, pcp-2, epg-4,
srh-237, snf-11, selt-1.1, dlk-1, rps-27, egal-1, asp-13, ketn-1, lido-15, klo-1, znfx-1, nhr-59, cpi-2, ins-11, idh-1, hsp-12.2, clh-5, clec-146, rpl-39, col-117, klp-4, apa-2, evl-14, clec-168, asp-1,
aat-7, ccf-1, tag-343, lys-1, ttll-15, clec-85, cup-14, nhr-49, ets-4, btb-9, pals-31, ech-1.2, acox-1.1, ccar-1, ife-3, dmd-7, ire-1, gdh-1, fmi-1, lect-2, rpl-10L, cox-7C, otpl-7, dod-6, rpl-18,
ram-2, plc-4, kin-20, mpc-1, tofu-5, sre-6, tut-2, hex-2, tceb-3, nhx-1, btb-14, aat-4, camt-1, fbxa-6, zipt-9, nhr-55, arp-11, gst-31, algn-11, trpl-2, lgc-20, ent-4, trap-4, bar-1, tax-6,
nhr-56, dct-8, ppgn-1, abhd-12, lin-5, mtpn-1, nhr-14, pkc-1, mek-1, sup-1, cct-2, pyc-1, lpd-5, clec-170, dhc-1, mesp-1, sre-48, fbxa-80, ostf-4, fmo-1, hda-11, rpl-11.2, acl-12, nstp-10, gly-6,
snt-3, aps-1, dpy-20, rps-27A, coa-4, mrs-2, pcp-3, agef-1, afmd-1, fubl-3, unc-105, try-5, ribo-1, egl-45, sid-1, pgk-1, pdi-2, ttr-11, saeg-1, fbxa-51, tufm-2, rig-6, vps-24, efl-3, ttr-41,
mrpl-44, acs-22, bli-6, rab-8, vha-1, taf-10, sqv-5, srd-26, algn-10, nhr-135, lpr-4, nhr-180, lips-5, cyp-13B1, imb-3, oac-3, eif-2Bepsilon, fbxa-89, grl-15, pde-6, efr-3, spp-22, ifet-1, zhit-3, gpa-1,
hxk-1, eat-17, lgl-1, aakg-1, ugt-43, cht-4, acp-5, air-2, impt-1, rga-8, gon-14, idha-1, gpx-7, twk-39, pfd-6, cox-16, cox-6B, stau-1, cdr-6, rps-9, ghi-1, djr-1.2, mrps-28, rnf-121, gtbp-1,
cpin-1, cyp-33E3, mec-10, ssb-1, pho-7, clik-1, xpo-1, fmo-5, mvb-12, rsp-3, baf-1, ctsa-2, lact-2, aat-8, tbx-2, ugt-26, cyp-33E1, gex-3, rig-1, aars-1, prpf-4, ccz-1, nmat-2, aat-2, gcy-7,
hpo-40, sec-24.2, lgc-25, rnr-1, tag-278, gcn-2, vem-1, aakg-3, algn-13, tat-1, xdh-1, hxk-2, srh-74, lin-46, srw-54, lmp-2, rpt-1, hpo-27, spr-2, ufd-2, ugt-46, wrt-5, ptr-13, fbxc-44, cisd-1,
tent-5, hrpf-2, dad-1, tba-1, nhr-213, pqn-27, fut-2, ubr-1, gly-5, cogc-6, maf-1, sdhd-1, npp-11, fbxa-128, fbxa-4, cyy-1, lin-53, fncm-1, rps-12, madf-2, nhr-71, npp-3, tald-1, cnc-3, acox-3,
nhr-154, rme-1, emb-5, dnj-28, fbxb-7, ubc-19, sys-1, vnut-1, ptps-1, cyp-34A9, hrpk-1, wht-1, ttr-46, ekl-7, lbp-2, lron-8, clx-1, mif-2, sph-1, wrb-1, inx-1, fbxa-37, ubxn-6, fcd-2, drh-3,
skr-1, pix-1, slc-30A9, dpy-23, tomm-70, sphk-1, sod-5, ugt-20, math-45, abu-5, rsp-6, lin-38, sec-23, ugt-47, fbxa-77, rga-3, ctsa-1.1, mop-25.1, mtm-5, aars-2, his-72, haf-3, tps-1, mrps-9, lfe-2,
crn-7, rps-13, his-24, aakg-5, oac-54, nhr-68, rsp-2, fbxc-54, cgt-2, cdgs-1, zipt-2.4, nhr-291, daf-3, oct-2, ech-6, ubc-25, fkb-7, otub-1, dod-3, trm-1, irg-4, cup-4, hmg-20, farl-11, unc-69,
gei-6, daf-5, kle-2, ogdh-2, zyg-8, clip-1, str-60, rpb-4, mcm-5, bmy-1, tbc-8, vps-52, ceh-38, smu-1, cpt-5, gst-38, rnf-145, egg-5, tag-77, ubc-6, ajm-1, pmk-3, coel-1, rft-1, let-70,
pdzd-8, srj-29, rpl-32, ppm-1.G, rpn-5, hpo-26, twk-5, anmt-3, alh-11, klp-19, fic-1, sti-1, drp-1, jtr-1, srh-2, twk-46, fbxc-29, alh-4, glna-1, ska-3, fbxa-55, cct-8, nspa-9, ugt-39, gpr-2,
glp-4, rab-7, symk-1, cacn-1, unc-112, C29F9.2, him-4, cdk-9, pals-33, pfs-2, cyp-13A8, vha-13, col-42, atg-16.2, prx-6, har-1, kel-3, sup-10, gss-1, srsx-25, clpp-1, tgn-38, cyn-3, nhr-10, set-26,
glrx-22, atfs-1, pcbd-1, fkb-6, pyk-1, eif-3.J, his-35, nhr-87, lgc-52, rpl-34, rps-3A, unc-7, act-1, blos-1, ucr-1, nhr-161, unk-1, mrp-5, cest-26, apb-1, fntb-1, dnsn-1, ubq-1, clec-51, col-71,
egl-27, nkb-3, rps-7, txt-4, srh-83, ntl-2.1, sdz-35, far-5, bcat-1, shn-1, mom-1, meg-3, mre-11, cap-2, ppm-1.A, plk-1, nspd-7, pkg-2, lpr-2, his-4, ugt-44, pole-4, cyp-14A4, hmbx-1, saps-1,
strm-1, tsp-21, tag-196, spp-5, ltrpc2, tres-1, oac-14, pot-1, abhd-5.1, mlcd-1, arrd-19, sqv-1, cwn-1, crml-1, pbrm-1, eif-6, rfc-2, nhr-132, vab-19, nhr-148, plpr-1, algn-14, ugt-61, nhr-209, flap-1,
dyf-1, hrpu-2, daf-31, madf-4, gcn-1, npp-15, mdh-2, tag-280, ceh-83, dach-1, nhr-121, spat-1, lcmt-1, pvf-1, cpsf-2, hpo-35, rtcb-1, snu-23, dgk-2, nlp-76, ceeh-1, rgs-5, cyp-33C9, pafo-1, sws-1,
unc-40, rpa-4, maea-1, rol-3, phf-15, vps-2, lin-49, rgr-1, lpd-9, ubc-20, ptr-6, asg-2, mtm-3, sms-1, fau-1, odd-2, ced-6, amph-1, ttx-7, rfc-4, ger-1, sma-10, pat-4, dhs-9, dnj-5,
tbc-1, icd-1, rpl-8, nuo-3, ras-2, somi-1, gpd-2, oac-7, npp-18, fip-6, dnj-1, nhr-123, sdz-11, cdr-4, atl-1, mdt-6, sip-1, sdc-3, cdc-14, pept-1, lam-1, eif-2Bgamma, acl-14, cyp-32A1, ruvb-2,
rpl-31, hlh-30, srb-8, ran-1, fbxa-156, pisy-1, syp-6, htz-1, pqn-94, jmjd-1.2, srp-6, lec-11, ekl-5, rps-25, aat-3, tep-1, scav-6, dhhc-1, dhhc-10, rund-1, scd-1, alh-2, sec-61.A, cap-1, lgc-34,
nstp-2, scav-2, nhr-17, cank-26, unc-120, txdc-9, aha-1, cyp-34A6, tomm-40, mct-6, nhr-23, alh-8, lys-8, ampd-1, hcp-6, alg-5, xnd-1, unc-115, utp-20, snfc-5, glrx-3, hmgr-1, nhr-153, eaf-1, dhs-21,
cest-2.1, dna-2, rbd-1, chaf-1, sin-3, fln-2, klp-18, nex-1, adh-1, sftb-2, tbc-14, thoc-7, snpn-1, fbxc-19, rskn-1, sre-24, mel-26, patr-1, nhr-232, mab-20, xpo-3, pigq-1, tipn-1, mpst-3, lact-6,
smo-1, ahcy-1, tag-353, let-526, puf-9, gpa-17, madf-6, ksr-2, mes-2, frpr-5, clec-139, rde-12, nape-2, pmp-4, rib-2, ttr-25, txt-5, unc-80, cnep-1, zfp-3, mans-4, mig-38, mlt-9, sms-3, ttc-7,
vps-54, sca-1, dis-3, pqn-87, ugt-63, pcmd-1, ssl-1, mtss-1, pik-1, zipt-7.2, phf-34, cdk-4, sel-12, pmp-3, utx-1, lgg-1, ubc-3, set-17, trm-2A, spat-3, trap-2, acs-14, cest-10, ubc-12, nhr-280,
pelo-1, col-145, fox-1, snx-3, yap-1, plrg-1, cdap-2, pqn-37, ugt-33, ints-11, swsn-3, cdk-1, unc-62, acdh-7, ahsa-1, ska-1, sta-2, nars-1, egl-21, lim-8, ari-2, mei-1, lst-5, nlp-29, lido-13,
gst-21, rab-19, gpdh-2, txbp-3, rabs-5, drh-1, akap-17A, nol-56, zip-2, smk-1, srh-89, tmem-135, erp-44.1, ergi-3, hda-1, tag-342, piga-1, lir-3, rsp-1, nhr-21, abl-1, spp-15, misc-1, lsm-6, dhrs-4,
let-858, nath-10, cyp-33C2, skr-3, kxd-1, tctn-1, grk-1, tbc-9, vps-32.1, nhr-107, plp-2, fkb-1, klp-15, kars-1, tbb-4, cyp-13A4, dip-2, col-185, tin-13, rab-14, pals-39, hmg-1.1, best-23, eif-2gamma, frpr-13,
txt-14, lipl-7, nfyc-1, elo-5, lec-2, rgs-7, rpt-6, ent-6, hpo-34, nhr-237, pat-10, tre-4, uda-1, nucb-1, dnj-14, clec-54, unc-73, siah-1, lin-24, rbr-2, rde-2, ekl-6, nfm-1, sulp-7, syx-3,
psa-3, mrpl-12, vps-45, clec-165, aptf-2, ulp-4, hid-1, mml-1, sqst-5, tmed-1, sptl-2, pccb-1, ppfr-1, dpy-27, lsy-22, larp-5, ttr-37, czw-1, epg-9, vps-60, cerk-1, mup-2, umps-1, mtch-1, iff-2
